# Congenital bilateral absence of the vas deferens

Organism: Homo sapiens
Source: Enrichr library Rare Diseases AutoRIF ARCHS4 Predictions
Set type: genes associated with a disease
Resource: https://amp.pharm.mssm.edu/geneshot/

Genes (200):
PRODH2, MGAT1, ITIH3, AGT, SERPIND1, UGT2B7, PHKA2, RUSF1, C5, ARAP1, ZSWIM8, RBM47, NUCB1, PBX2, NUMA1, GJB1, FGG, SERPINA5, C8B, ACIN1, FABP1, MMP15, ALDH4A1, SERPING1, PACSIN2,
A2M, EPHX1, REXO1, VNN1, TNRC18, PCSK6, MAT1A, MGRN1, NR0B2, FGFR4, F5, TGOLN2, KHNYN, TBC1D2B, AOX1, VTN, ITIH4, APOA5, CFI, SCARB1, SMC1B, AC004381.6, CPA2, TBC1D8, TMEM63B,
FTCD, C2orf72, PLG, F11, ANXA4, UPF1, LRP10, NR1H4, IGF2R, ERF, LRCH4, RERE, CFB, SLC12A4, PPP1R12C, AGFG2, PRSS2, SPATA22, HPN, REG1A, SELENOP, INCA1, GGT1, ANG, MST1L,
CP, KMT2B, SLC38A10, SEC16A, CIC, GAK, MED25, CYP2C9, SERPINA4, AMBP, SLC26A1, LENG8, AHSG, STAT6, RAD51AP2, ACAA1, MST1P2, MAN2C1, COL27A1, ALB, ZCWPW1, H6PD, AMDHD1, UGT2B10, FGB,
ORMDL3, CXCL16, APOB, APOH, STK40, CYP4F3, RRBP1, ASGR2, TMEM63A, GAA, SNTB1, ORM2, FURIN, SERPINA3, F2, ERBB3, HGD, C4B, CPB2, FBRS, SEC16B, PAH, TMEM127, SEMA4G, ECHDC2,
HGFAC, C2, C4A, ITIH1, SYCP1, MINK1, PTPRH, CTRB1, SERPINA7, GLYCTK, C4B_2, PROC, DUOX2, SBNO2, ATRN, WDR81, DNM2, PLXNB2, ADH1C, MAP3K11, FGL1, C3, SLC39A14, LRP5, SLC12A7,
PLA2G1B, CTDSP1, CERS2, SULT2A1, STXBP2, BRPF3, RAB43, SNX33, ARSL, TAOK2, CELA3A, RXRA, SLC66A2, TMBIM1, ITIH2, SERPINA1, PCYT2, F7, MGAT4B, ADH6, ABCC6, SLC9A1, MLXIP, KCNQ1, NR1I2,
CLMN, FGA, GCKR, ORM1, ASGR1, ENTPD5, A1CF, MVP, MBL2, HPX, CEACAM1, MST1, LRG1, CTNND1, POR, MOGS, WDTC1, G6PC1, C8A, HNF4A, C1RL, FMO5, PGAP6, SERPINF2, RREB1
